Organism: Mus musculus
Source: DoRothEA
Confidence scale: A (highest, curated) to E (lowest, predicted from motifs or co-expression)

Confidence C, positive mode of regulation (51):
- Sema4b (sema domain, immunoglobulin domain (Ig), transmembrane domain (TM) and short cytoplasmic domain, (semaphorin) 4B)
- Dock4 (dedicator of cytokinesis 4)
- Cftr (CF transmembrane conductance regulator)
- Adgrf1 (adhesion G protein-coupled receptor F1)
- Arsg (arylsulfatase G)
- Slc44a3 (solute carrier family 44, member 3)
- Rabgap1l (RAB GTPase activating protein 1-like)
- Itgb6 (integrin beta 6)
- Slx4ip (SLX4 interacting protein)
- Arhgap32 (Rho GTPase activating protein 32)
- Mal2 (mal, T cell differentiation protein 2)
- Wwc1 (WW, C2 and coiled-coil domain containing 1)
- Tacc2 (transforming, acidic coiled-coil containing protein 2)
- Grhl2 (grainyhead like transcription factor 2)
- Fat1 (FAT atypical cadherin 1)
- Slc37a1 (solute carrier family 37 (glycerol-3-phosphate transporter), member 1)
- Krt8 (keratin 8)
- Cdcp1 (CUB domain containing protein 1)
- Meis1 (Meis homeobox 1)
- Nedd4l (neural precursor cell expressed, developmentally down-regulated gene 4-like)
- Runx1 (runt related transcription factor 1)
- Pla2g6 (phospholipase A2, group VI)
- Arhgap12 (Rho GTPase activating protein 12)
- Plekhg3 (pleckstrin homology and RhoGEF domain containing G3)
- Atp2a2 (ATPase, Ca++ transporting, cardiac muscle, slow twitch 2)
- Pld1 (phospholipase D1)
- St14 (suppression of tumorigenicity 14 (colon carcinoma))
- Arhgap42 (Rho GTPase activating protein 42)
- Rnf43 (ring finger protein 43)
- Sh3tc2 (SH3 domain and tetratricopeptide repeats 2)
- Nfia (nuclear factor I/A)
- Rbm47 (RNA binding motif protein 47)
- Ptpre (protein tyrosine phosphatase receptor type E)
- Spred2 (sprouty-related EVH1 domain containing 2)
- Slc39a11 (solute carrier family 39 (metal ion transporter), member 11)
- Lpp (LIM domain containing preferred translocation partner in lipoma)
- Barx2 (BarH-like homeobox 2)
- Pla2g4a (phospholipase A2, group IVA (cytosolic, calcium-dependent))
- Alcam (activated leukocyte cell adhesion molecule)
- Cyp24a1 (cytochrome P450, family 24, subfamily a, polypeptide 1)
- Adgrv1 (adhesion G protein-coupled receptor V1)
- Septin9 (septin 9)
- F2rl1 (F2R like trypsin receptor 1)
- Mcc (mutated in colorectal cancers)
- Ptk2b (PTK2 protein tyrosine kinase 2 beta)
- Hk2 (hexokinase 2)
- Ctnnbip1 (catenin beta interacting protein 1)
- Habp2 (hyaluronic acid binding protein 2)
- Gmds (GDP-mannose 4, 6-dehydratase)
- Tspan15 (tetraspanin 15)
- Tnip1 (TNFAIP3 interacting protein 1)

Transcription factor: Elf3 (E74-like factor 3)
